Organism: Rattus norvegicus
Source: Gene Ontology annotations
Aspect: biological process
Evidence codes: IEA electronic annotation; ISO sequence orthology; ISS sequence or structural similarity

Genes annotated directly (4):
- Cmah (cytidine monophospho-N-acetylneuraminic acid hydroxylase): involved in, IEA
- Gne (glucosamine (UDP-N-acetyl)-2-epimerase/N-acetylmannosamine kinase): involved in, ISO
- St3gal1 (ST3 beta-galactoside alpha-2,3-sialyltransferase 1): involved in, ISO
- St6gal1 (ST6 beta-galactoside alpha-2,6-sialyltransferase 1): involved in, ISS; ISO

Genes annotated directly: involved in, IEA; ISO (4):
- Cmas (cytidine monophosphate N-acetylneuraminic acid synthetase)
- Nanp (N-acetylneuraminic acid phosphatase)
- Nans
- Slc35a1 (solute carrier family 35 member A1)

Further genes annotated to more specific terms (5):
- Amdhd2 (amidohydrolase domain containing 2)
- Gnpda2 (glucosamine-6-phosphate deaminase 2)
- Nagk (N-acetylglucosamine kinase)
- Npl
- Renbp (renin binding protein)

GO term: N-acetylneuraminate metabolic process
The chemical reactions and pathways involving N-acetylneuraminate, the anion of 5-(acetylamino)-3,5-dideoxy-D-glycero-D-galacto-non-3-ulosonic acid.
Identifier: GO:0006054
Synonyms: N-acetylneuraminate metabolism
Parent terms: is a amino sugar metabolic process; is a carboxylic acid metabolic process
Child terms with annotated genes: N-acetylneuraminate catabolic process (5); N-acetylneuraminate biosynthetic process (3)
